hypertension
Homo sapiens, Harmonizome dataset DISEASES Experimental Gene-Disease Association Evidence Scores

Persistently high systemic arterial BLOOD PRESSURE. Based on multiple readings (BLOOD PRESSURE DETERMINATION), hypertension is currently defined as when SYSTOLIC PRESSURE is consistently greater than 140 mm Hg or when DIASTOLIC PRESSURE is consistently 90 mm Hg or more. (Experimental Factor Ontology, EFO_0000537)

Set type: disease
Association: gene-disease associations by integrating evidence from experimental studies
Measurement: genetic association by data aggregation from genome-wide association and other genetic association studies

Genes (81):
- RPL6 (ribosomal protein L6)
- CSK (C-terminal Src kinase)
- FGF5 (fibroblast growth factor 5)
- ARHGAP42 (Rho GTPase activating protein 42)
- ATP2B1 (ATPase plasma membrane Ca2+ transporting 1)
- NT5C2 (5'-nucleotidase, cytosolic II)
- HFE (homeostatic iron regulator)
- SH2B3 (SH2B adaptor protein 3)
- LOC340340
- MTHFR (methylenetetrahydrofolate reductase)
- H1-6 (H1.6 linker histone, cluster member)
- ADM (adrenomedullin)
- EBF1 (EBF transcription factor 1)
- BAG6 (BAG cochaperone 6)
- FIGN (fidgetin, microtubule severing factor)
- UMOD (uromodulin)
- GOSR2 (golgi SNAP receptor complex member 2)
- CYP17A1 (cytochrome P450 family 17 subfamily A member 1)
- SLC39A8 (solute carrier family 39 member 8)
- GUCY1A1 (guanylate cyclase 1 soluble subunit alpha 1)
- CPLX3 (complexin 3)
- CABCOCO1 (ciliary associated calcium binding coiled-coil 1)
- MOV10 (Mov10 RNA helicase)
- PLEKHA7 (pleckstrin homology domain containing A7)
- ADRB1 (adrenoceptor beta 1)
- ULK4 (unc-51 like kinase 4)
- CCN3 (cellular communication network factor 3)
- SLC4A7 (solute carrier family 4 member 7)
- PLCE1 (phospholipase C epsilon 1)
- POC1B (POC1 centriolar protein B)
- ENPEP (glutamyl aminopeptidase)
- CACNB2 (calcium voltage-gated channel auxiliary subunit beta 2)
- CAPZA1 (capping actin protein of muscle Z-line subunit alpha 1)
- RPL21P44 (ribosomal protein L21 pseudogene 44)
- PLCD3 (phospholipase C delta 3)
- ATXN2 (ataxin 2)
- NPR3 (natriuretic peptide receptor 3)
- LDLRAD4 (low density lipoprotein receptor class A domain containing 4)
- MAP4 (microtubule associated protein 4)
- LRRC7 (leucine rich repeat containing 7)
- FES (FES proto-oncogene, tyrosine kinase)
- FSTL4 (follistatin like 4)
- HECTD4 (HECT domain E3 ubiquitin protein ligase 4)
- PHACTR1 (phosphatase and actin regulator 1)
- TRAFD1 (TRAF-type zinc finger domain containing 1)
- MECOM (MDS1 and EVI1 complex locus)
- STK39 (serine/threonine kinase 39)
- ZNF652 (zinc finger protein 652)
- PARP14 (poly(ADP-ribose) polymerase family member 14)
- BRAP (BRCA1 associated protein)
- CASZ1 (castor zinc finger 1)
- ZNF831 (zinc finger protein 831)
- APBB1IP (amyloid beta precursor protein binding family B member 1 interacting protein)
- TMEM212 (transmembrane protein 212)
- NAA25 (N-alpha-acetyltransferase 25, NatB auxiliary subunit)
- ITGA9 (integrin subunit alpha 9)
- AKAP19 (A-kinase anchoring protein 19)
- MYO16 (myosin XVI)
- RGS1 (regulator of G protein signaling 1)
- FUT4 (fucosyltransferase 4)
- RGMA (repulsive guidance molecule BMP co-receptor a)
- PRRX1 (paired related homeobox 1)
- GPR83 (G protein-coupled receptor 83)
- GALNT17 (polypeptide N-acetylgalactosaminyltransferase 17)
- JAKMIP1 (janus kinase and microtubule interacting protein 1)
- SYNRG (synergin gamma)
- ALDH1A2 (aldehyde dehydrogenase 1 family member A2)
- SLC9A9 (solute carrier family 9 member A9)
- MSRA (methionine sulfoxide reductase A)
- KDM4A (lysine demethylase 4A)
- ADH1B (alcohol dehydrogenase 1B (class I), beta polypeptide)
- MYO1D (myosin ID)
- PPP3CA (protein phosphatase 3 catalytic subunit alpha)
- IQSEC3 (IQ motif and Sec7 domain ArfGEF 3)
- TMC7 (transmembrane channel like 7)
- PRR23E (PRR23 family member E)
- EYA4 (EYA transcriptional coactivator and phosphatase 4)
- BMPR1B (bone morphogenetic protein receptor type 1B)
- IDI2 (isopentenyl-diphosphate delta isomerase 2)
- IGFBPL1 (insulin like growth factor binding protein like 1)
- DNAJC21 (DnaJ heat shock protein family (Hsp40) member C21)
